Organism: Homo sapiens
Source: Probes & Drugs

Targets (4):
- ALDH1A1 (aldehyde dehydrogenase 1 family member A1): biochemical pActivity 4.95
- IMPA1 (inositol monophosphatase 1): biochemical pActivity 6.2
- LMNA (lamin A/C): biochemical pActivity 4.9
- MAPT (microtubule associated protein tau): biochemical pActivity 4.7

Compound: PD226436
